# endocardial

Organism: Homo sapiens
Source: Harmonizome dataset GeneRIF Biological Term Annotations
Set type: biological term
Association: gene-biological term associations from literature-supported statements describing functions of genes
Measurement: association by literature curation

Genes (14):
NEBL, TERT, FGFR2, NPR1, VEGFA, MPO, NOS2, EVC, PRKG1, DEPP1, EVC2, TGFB1, TGFB2, MYH7
